Organism: Homo sapiens
Source: KEA3, Cheng.PPI library
Content: binding partners compiled by Cheng and colleagues

Interacting proteins (30):
- FASLG (Fas ligand)
- PLCG1 (phospholipase C gamma 1)
- BLNK (B cell linker)
- G3BP1 (G3BP stress granule assembly factor 1)
- SRC (SRC proto-oncogene, non-receptor tyrosine kinase)
- ERBB2 (erb-b2 receptor tyrosine kinase 2)
- BTK (Bruton tyrosine kinase)
- FYN (FYN proto-oncogene, Src family tyrosine kinase)
- KHDRBS1 (KH RNA binding domain containing, signal transduction associated 1)
- SOCS1 (suppressor of cytokine signaling 1)
- LAT (linker for activation of T cells)
- IKBKG (inhibitor of nuclear factor kappa B kinase regulatory subunit gamma)
- ERBB3 (erb-b2 receptor tyrosine kinase 3)
- LCK (LCK proto-oncogene, Src family tyrosine kinase)
- PPIA (peptidylprolyl isomerase A)
- SH2D2A (SH2 domain containing 2A)
- CD2 (CD2 molecule)
- CD28 (CD28 molecule)
- ABI1 (abl interactor 1)
- SPRR2A (small proline rich protein 2A)
- CBL (Cbl proto-oncogene)
- TGFBR1 (transforming growth factor beta receptor 1)
- KPNA2 (karyopherin subunit alpha 2)
- LCP2 (lymphocyte cytosolic protein 2)
- SMAD4 (SMAD family member 4)
- WAS (WASP actin nucleation promoting factor)
- HNRNPK (heterogeneous nuclear ribonucleoprotein K)
- BMX (BMX non-receptor tyrosine kinase)
- PLCG2 (phospholipase C gamma 2)
- GRB2 (growth factor receptor bound protein 2)

Kinase: ITK (IL2 inducible T cell kinase)
